Organism: Mus musculus
Source: Gene Ontology annotations
Aspect: biological process
Evidence codes: IMP mutant phenotype; ISO sequence orthology; ISS sequence or structural similarity

Genes annotated directly (2):
- Kcnk4 (potassium channel, subfamily K, member 4): involved in, ISS; ISO
- Trpm2 (transient receptor potential cation channel, subfamily M, member 2): involved in, IMP PMID:27562954

GO term: cellular response to temperature stimulus
Any process that results in a change in state or activity of a cell (in terms of movement, secretion, enzyme production, gene expression, etc.) as a result of a temperature stimulus.
Identifier: GO:0071502
Synonyms: cellular response to thermal stimulus
Parent terms: is a response to temperature stimulus
